Gene list: synaptonemal complex (GO:0000795)
Organism: Danio rerio
Source: FishEnrichr library GO Cellular Component 2018
Set type: genes annotated to a Gene Ontology cellular component

Genes (9):
- blm (BLM RecQ like helicase)
- brca2 (BRCA2 DNA repair associated)
- mei4 (meiosis-specific, MEI4 homolog (S. cerevisiae))
- mlh1 (mutL homolog 1, colon cancer, nonpolyposis type 2 (E. coli))
- msh4 (mutS homolog 4)
- msh5 (mutS homolog 5)
- rnf212 (ring finger protein 212)
- rnf212b (si:ch211-10e2.1)
- sycp3 (synaptonemal complex protein 3)
